# positive regulation of ubiquitin-protein ligase activity involved in regulation of mitotic cell cycle transition

Organism: Homo sapiens
Source: Harmonizome dataset GO Biological Process Annotations
Set type: biological process
Association: gene-biological process associations from curated gene annotations
Measurement: association by literature curation

Genes (72):
- PSMB4 (proteasome 20S subunit beta 4)
- PSMD8 (proteasome 26S subunit, non-ATPase 8)
- PSMC4 (proteasome 26S subunit, ATPase 4)
- PSMA1 (proteasome 20S subunit alpha 1)
- PSMD1 (proteasome 26S subunit, non-ATPase 1)
- PSMD13 (proteasome 26S subunit, non-ATPase 13)
- RPS27A (ribosomal protein S27a)
- PSMD4 (proteasome 26S subunit ubiquitin receptor, non-ATPase 4)
- PSMD9 (proteasome 26S subunit, non-ATPase 9)
- UBE2E1 (ubiquitin conjugating enzyme E2 E1)
- PSMC6 (proteasome 26S subunit, ATPase 6)
- PSMD7 (proteasome 26S subunit, non-ATPase 7)
- PSMB1 (proteasome 20S subunit beta 1)
- CDC23 (cell division cycle 23)
- PSMB10 (proteasome 20S subunit beta 10)
- PSMA7 (proteasome 20S subunit alpha 7)
- PSMD14 (proteasome 26S subunit, non-ATPase 14)
- ANAPC11 (anaphase promoting complex subunit 11)
- PSMD5 (proteasome 26S subunit, non-ATPase 5)
- BTRC (beta-transducin repeat containing E3 ubiquitin protein ligase)
- PSMB2 (proteasome 20S subunit beta 2)
- PSMD12 (proteasome 26S subunit, non-ATPase 12)
- PSMB8 (proteasome 20S subunit beta 8)
- CUL1 (cullin 1)
- PSMD11 (proteasome 26S subunit, non-ATPase 11)
- PSMA5 (proteasome 20S subunit alpha 5)
- ANAPC1 (anaphase promoting complex subunit 1)
- PSMB3 (proteasome 20S subunit beta 3)
- ANAPC5 (anaphase promoting complex subunit 5)
- PSMD6 (proteasome 26S subunit, non-ATPase 6)
- PSMB7 (proteasome 20S subunit beta 7)
- PSMD2 (proteasome 26S subunit ubiquitin receptor, non-ATPase 2)
- PSMF1 (proteasome inhibitor subunit 1)
- PSMB6 (proteasome 20S subunit beta 6)
- ANAPC2 (anaphase promoting complex subunit 2)
- PSMA3 (proteasome 20S subunit alpha 3)
- FBXO5 (F-box protein 5)
- PTEN (phosphatase and tensin homolog)
- CDC27 (cell division cycle 27)
- PSMA8 (proteasome 20S subunit alpha 8)
- PLK1 (polo like kinase 1)
- PSMC1 (proteasome 26S subunit, ATPase 1)
- PSMA2 (proteasome 20S subunit alpha 2)
- PSMC3 (proteasome 26S subunit, ATPase 3)
- ANAPC10 (anaphase promoting complex subunit 10)
- PSMA6 (proteasome 20S subunit alpha 6)
- PSME2 (proteasome activator subunit 2)
- UBC (ubiquitin C)
- PSMB9 (proteasome 20S subunit beta 9)
- PSMC2 (proteasome 26S subunit, ATPase 2)
- CDC26 (cell division cycle 26)
- UBA52 (ubiquitin A-52 residue ribosomal protein fusion product 1)
- PSME4 (proteasome activator subunit 4)
- UBE2D1 (ubiquitin conjugating enzyme E2 D1)
- PSMB11 (proteasome subunit beta 11)
- CCNB1 (cyclin B1)
- PSMD10 (proteasome 26S subunit, non-ATPase 10)
- PSMC5 (proteasome 26S subunit, ATPase 5)
- PSME1 (proteasome activator subunit 1)
- PSMB5 (proteasome 20S subunit beta 5)
- UBE2C (ubiquitin conjugating enzyme E2 C)
- FZR1 (fizzy and cell division cycle 20 related 1)
- ANAPC7 (anaphase promoting complex subunit 7)
- UBB (ubiquitin B)
- PSME3 (proteasome activator subunit 3)
- CDC16 (cell division cycle 16)
- CDK1 (cyclin dependent kinase 1)
- SKP1 (S-phase kinase associated protein 1)
- ANAPC4 (anaphase promoting complex subunit 4)
- CDC20 (cell division cycle 20)
- PSMD3 (proteasome 26S subunit, non-ATPase 3)
- PSMA4 (proteasome 20S subunit alpha 4)

Link: http://amigo.geneontology.org/amigo/term/GO:0051437
